# POU3F2

Organism: Homo sapiens
Source: miEAA, TransmiR Transcription factors precursor

microRNAs (1):
- hsa-mir-663a
